# keratin filament

Organism: Bos taurus
Source: Gene Ontology annotations
Aspect: cellular component
Evidence codes: IBA biological aspect of ancestor; IEA electronic annotation; ISS sequence or structural similarity

A filament composed of acidic and basic keratins (types I and II), typically expressed in epithelial cells. The keratins are the most diverse classes of IF proteins, with a large number of keratin isoforms being expressed. Each type of epithelium always expresses a characteristic combination of type I and type II keratins.

Genes annotated directly (6):
- CSNK1A1 (casein kinase 1 alpha 1): colocalizes with, ISS
- EPPK1 (epiplakin 1): colocalizes with, IBA | located in, IEA
- SACK1H (scaffolding CK1 anchoring protein H): colocalizes with, IBA; IEA
- KRT71 (keratin 71): is active in, IBA | located in, IEA; ISS
- FBF1 (Fas binding factor 1): colocalizes with, IEA
- KRT8 (keratin 8): is active in, IBA | located in, IEA; ISS

Genes annotated directly: located in, IEA (40):
A0A3Q1MQC4, A0AAA9SVB1, A0AAA9TAI1, A0ABI0NYH5, E1BIW5, F6RAZ8, F6RLW2, GPER1, KRT4, KRT76, KRT82, KRT85, KRT89, KRTAP10-8, KRTAP11-1, KRTAP12-2, KRTAP13-1, KRTAP13-2, KRTAP15-1, KRTAP16-1, KRTAP24-1, KRTAP27-1, KRTAP3-1, KRTAP3-3, KRTAP4-7,
LOC100138853, LOC100141108, LOC100294937, LOC100300014, LOC100847371, LOC100848572, LOC112442669, LOC132343072, LOC132343073, LOC132343074, LOC617218, LOC783329, LOC783607, LOC785155, LOC787051

Genes annotated directly: is active in, IBA | located in, IEA (22):
- KRT1 (keratin 1)
- KRT14 (keratin 14)
- KRT18 (keratin 18)
- KRT2 (keratin 2)
- KRT3 (keratin 3)
- KRT36 (keratin 36)
- KRT7 (keratin 7)
- KRT72 (keratin 72)
- KRT73 (keratin 73)
- KRT74 (keratin 74)
- KRT75 (keratin 75)
- KRT77 (keratin 77)
- KRT79 (keratin 79)
- KRT80 (keratin 80)
- KRT81 (keratin 81)
- KRT83 (keratin 83)
- KRT84 (keratin 84)
- KRT86 (keratin 86)
- LOC100336907 (keratin, type II cytoskeletal 2 oral)
- LOC507184 (keratin, type II microfibrillar, component 7C-like)
- LOC515823 (keratin, type II cytoskeletal 8-like)
- LOC787600 (keratin, type II cuticular Hb1)

Genes annotated directly: is active in, IBA (17):
- KRT23 (keratin 23)
- KRT26 (keratin 26)
- KRT28 (keratin 28)
- KRT12 (keratin 12)
- KRT17 (keratin 17)
- KRT40 (keratin 40)
- KRT13 (keratin 13)
- KRT9 (keratin 9)
- KRT35 (keratin 35)
- KRT42 (keratin 42)
- TCHP (trichoplein keratin filament binding)
- KRT39 (keratin 39)
- KRT37 (keratin 37)
- KRT27 (keratin 27)
- KRT24 (keratin 24)
- KRT19 (keratin 19)
- KRT20 (keratin 20)

Genes annotated directly: located in, IEA | is active in, IBA (4):
- KRT10 (keratin 10)
- KRT25 (keratin 25)
- KRT5 (keratin 5)
- KRT78 (keratin 78)

Identifier: GO:0045095
Parent terms: is a intermediate filament
